# DB4

Organism: Caenorhabditis elegans
Source: WormBase anatomy annotations

Ventral cord motor neurons, innervate dorsal muscles

Genes expressed here (19):
- ace-2 (Carboxylic ester hydrolase): WBPaper00049020
- acr-2 (Acetylcholine receptor subunit beta-type acr-2): WBPaper00060815 | enriched, WBPaper00061340; WBPaper00061651; WBPaper00066550
- acr-5 (Acetylcholine receptor subunit alpha-type acr-5): WBPaper00060815
- cfi-1 (AT-rich interactive domain-containing protein cfi-1): WBPaper00051453 | enriched, WBPaper00066550
- cho-1 (High-affinity choline transporter 1): WBPaper00049020 | enriched, WBPaper00061651
- crim-1 (Cysteine-rich motor neuron 1 protein;Cysteine-rich motor neuron 1 protein-like): WBPaper00031016
- dbl-1 (Protein dbl-1): WBPaper00003401
- efn-2 (Ephrin RBD domain-containing protein): WBPaper00044067
- exc-7 (RRM domain-containing protein): WBPaper00058767 | enriched, WBPaper00061340; WBPaper00061651
- flp-3 (TPLGTMRF-amide): WBPaper00060815
- lin-39 (Homeobox protein lin-39): WBPaper00059042; WBPaper00060123; WBPaper00062521 | enriched, WBPaper00061340; WBPaper00066550
- lin-41 (Protein lin-41): WBPaper00061922
- nhr-67 (Nuclear hormone receptor family member nhr-67): WBPaper00035106
- unc-129 (BMP-like protein unc-129): WBPaper00003139; WBPaper00041192; WBPaper00051453 | enriched, WBPaper00061651; WBPaper00066550
- unc-17 (Vesicular acetylcholine transporter unc-17): WBPaper00049020 | enriched, WBPaper00061340; WBPaper00061651; WBPaper00066550
- unc-3 (Transcription factor unc-3): WBPaper00059042 | enriched, WBPaper00061340; WBPaper00061651
- unc-62 (Homeobox protein unc-62): WBPaper00060123 | enriched, WBPaper00061340; WBPaper00061651
- unc-8 (Degenerin unc-8): WBPaper00060815 | enriched, WBPaper00061340; WBPaper00066550
- vab-7 (Homeobox protein vab-7): WBPaper00005153; WBPaper00060123 | enriched, WBPaper00061340; WBPaper00061651

Genes expressed here: WBPaper00060123 | enriched, WBPaper00061340 (4):
ceh-13 ceh-48 ceh-20 ceh-44

Genes expressed here: WBPaper00060123 (15):
ceh-41, ceh-39, ceh-89, ceh-30, ceh-21, zfh-2, ceh-100, ceh-18, ceh-58, ceh-88, vab-3, nsy-7, ceh-82, ceh-38, ceh-74

Genes expressed here: enriched, WBPaper00061340 (349):
F39B2.3, spe-47, W09G12.9, F54F12.2, Y39B6A.7, F46C5.2, Y73B6BL.27, F15G9.6, T25F10.3, ZC449.4, axl-1, K05G3.1, glr-5, lin-5, ZC581.10, nep-21, Y106G6G.2, gtnt-48, oig-1, unc-46, F34D10.3, twk-46, C16C10.1, T07D10.1, arl-1,
tbc-7, mnr-1, twk-17, arrd-17, Y64G10A.7, C03A3.1, arrd-13, ZK721.3, F41H10.1, cpsf-3, mcp-1, lgc-37, cwn-1, K09F6.13, nssp-84, sdn-1, C50E3.6, mab-5, ric-19, sago-1, mex-3, pes-7, unc-40, M60.7, frm-10,
T10B10.4, fbxb-95, ilys-4, oma-2, zmp-5, cla-1, pigx-1, Y49E10.16, F48E3.6, ttbk-3, W01C8.5, C54G4.5, gpa-7, jkk-1, C17E4.10, dma-1, ccdc-149, hot-2, syd-9, F10C2.3, glb-15, vti-1, Y73F8A.5, Y57G11C.22, C24H12.1,
del-1, lron-11, unc-24, pct-1, unc-79, lgc-46, F28E10.1, F28F9.2, C45B2.6, mab-9, F46H5.3, hot-8, unc-26, unc-6, unc-4, syd-1, srab-13, mcu-1, his-35, F07A5.4, kin-1, F38B6.6, tag-68, eak-6, cpg-4,
Y34D9A.8, F14F7.5, C32B5.18, F11C1.10, ndx-1, eyg-1, C56G2.5, nssp-57, C49C3.8, C42D4.18, C48B4.3, arrd-6, sqt-2, lgc-47, F11C1.7, T25B9.3, unc-58, apm-3, egl-1, C38D4.7, arrd-28, T05F1.11, F55C10.5, F18A11.5, C17H11.5,
gtnt-3, F32D1.3, ugt-50, F08G12.5, M176.5, unc-5, asp-4, C18D4.6, F16B4.7, Y25C1A.2, lron-9, oxy-5, F38B2.4, nmtn-1, F59F5.5, iglr-1, msh-5, Y116F11A.6, pal-1, F11F1.1, pxn-1, F02A9.7, C56E6.2, F32D8.8, F32D8.15,
fbxa-152, srw-73, nhx-5, R12B2.8, mps-2, ttyh-1, twk-13, cah-6, hlh-14, bar-1, K08C9.5, uev-1, ZK938.1, stg-2, K10B4.1, Y41C4A.12, let-23, cdk-5, Y72A10A.1, F11E6.10, F52B10.3, lgc-30, atf-2, lbp-3, acr-14,
F22F1.2, attf-4, F46G11.4, kca-1, C56G2.4, cest-19, rimb-1, E02A10.3, pacs-1, F31D4.8, K10G4.5, phac-1, EGAP4.1, cutl-3, vab-2, Y47G6A.31, F54F7.8, F07C6.4, tppp-1, M03E7.1, hint-3, C09F5.3, ipla-7, aqp-8, cpg-8,
egl-21, lin-14, unc-14, R05D3.9, Y54G2A.11, gpa-9, frpr-16, fbxa-167, ptp-3, mab-20, Y54E10BL.3, hinf-1, frm-3, Y54G2A.26, rpy-1, mig-13, rab-37, ZK673.11, gbb-1, K01A2.4, ceh-6, C39D10.11, sulp-8, B0198.3, pde-4,
adr-1, ZC21.10, T14G11.1, add-1, sbt-1, elt-1, ttr-6, Y47H10A.4, mec-9, eak-3, fbxb-37, Y105C5A.1268, C03H5.6, unc-75, cnnm-3, arrd-18, ZK813.4, unc-71, F15G9.5, Y17D7C.6, unc-25, rab-6.1, R02D5.1, pgp-10, F01G4.4,
T04F8.9, F59B2.9, Y67A10A.3, K08F11.1, sto-2, F16B3.3, tmem-132, lin-1, F38G1.3, R02F2.1, hbl-1, rpm-1, his-41, lbp-1, unc-38, Y51H4A.1, hum-5, srxa-1, smp-1, F21A9.2, unc-130, atat-2, bkip-1, F09G8.5, gtnt-49,
magu-3, bam-2, F15G9.1, C44C10.5, Y66C5A.1, his-37, asp-9, C17H11.6, gpd-4, prdx-2, mec-7, C05E11.3, egl-46, col-90, anoh-2, madf-11, T08D10.5, hlh-2, fbxb-78, fbxc-48, C14A11.6, Y47A7.2, acr-9, tent-5, cysl-1,
C31H5.5, nlf-1, prkl-1, F47B8.3, F15D4.4, F59B2.8, mpz-1, max-1, far-2, tig-2, C01H6.3, C17H12.10, pqn-22, hda-11, abts-3, ncx-5, hlh-13, Y45F3A.1, Y106G6G.4, fbxb-77, C50F4.6, calf-1, T25D10.4, Y17D7C.1, nlp-57,
gly-2, F56F10.2, F29B9.12, gpa-8, pitr-4, T27E4.1, T05B11.7, ora-1, F42A9.9, W08A12.3, dgn-1, iglr-3, lon-2, Y67H2A.10, F53B1.3, blos-8, jac-1, abhd-14, sad-1, seb-3, him-4, K03B8.6, npr-2, unc-10

Genes expressed here: enriched, WBPaper00061340; WBPaper00061651 (90):
- acc-4 (Acetylcholine-gated ion channel acc-4;Ligand-Gated ion Channel)
- acr-12 (AcetylCholine Receptor)
- agr-1 (Agrin)
- arrd-26 (Arrestin C-terminal-like domain-containing protein)
- C08G9.1 (Activin_recp domain-containing protein)
- C24A3.2 (Neuropeptide-like peptide 36)
- C29H12.6 (uncharacterized protein)
- cdka-1 (Cyclin-dependent kinase 5 activator 1)
- cle-1 (Collagen alpha-1(XVIII) chain;Endostatin domain-containing protein;Fibronectin type-III domain-containing protein)
- clip-1 (CAP-Gly domain-containing linker protein 1 homolog)
- cls-3 (Protein CLASP-3)
- cpx-1 (Putative complexin-1)
- cutl-15 (ZP domain-containing protein)
- F08G5.3 (BMERB domain-containing protein;Mnd1 domain-containing protein)
- F11C1.4 (Lipid droplet-associated hydrolase)
- F32B4.5 (KCTD8/12/16 H1 domain-containing protein)
- F32B5.7 (Glycine-rich domain-containing protein 1;VWFD domain-containing protein)
- F54E4.4 (ShKT domain-containing protein)
- F57B7.2 (SCP domain-containing protein)
- flp-11 (SPLDEEDFAPESPLQ-amide)
- flp-18 (SVPGVLRF-amide 3)
- frm-1 (Moesin/ezrin/radixin homolog 1)
- frm-8 (FERM and PDZ domain-containing protein 4)
- frpr-13 (G-protein coupled receptors family 1 profile domain-containing protein)
- gab-1 (Gamma-aminobutyric acid receptor subunit beta)
- gcy-28 (Receptor-type guanylate cyclase gcy-28)
- goa-1 (Guanine nucleotide-binding protein G(o) subunit alpha)
- gopc-1 (Golgi-associated PDZ and coiled-coil motif-containing protein)
- gpc-2 (G protein gamma domain-containing protein)
- gpr-158 (G-protein coupled receptors family 3 profile domain-containing protein)
- H14E04.2 (Winged helix-turn-helix domain-containing protein)
- hecw-1 (E3 ubiquitin-protein ligase hecw-1)
- hlh-17 (Helix-loop-helix protein 17)
- hlh-32 (BHLH domain-containing protein)
- hmg-11 (HMG)
- jip-1 (JNK-interacting protein 1;PID domain-containing protein)
- K01A11.1 (Spaetzle domain-containing protein)
- K07C11.7 (Calcineurin-like phosphoesterase domain-containing protein;UPF0046 protein K07C11.7)
- K09F6.10 (DNA-directed DNA polymerase)
- K09F6.9 (Major sperm protein)
- lec-3 (32 kDa beta-galactoside-binding lectin lec-3;Galectin;gaLECtin)
- lfi-1 (Rootletin-like coiled-coil domain-containing protein)
- lgc-31 (Neur_chan_memb domain-containing protein;Neurotransmitter-gated ion-channel transmembrane domain-containing protein)
- lgc-33 (Neurotransmitter-gated ion-channel ligand-binding domain-containing protein)
- lim-9 (LIM domain protein;LIM zinc-binding domain-containing protein;Protein espinas)
- mihp-1 (MIP-1-5)
- nssp-12 (Neuropeptide-Like Protein)
- nssp-20 (Activin_recp domain-containing protein)
- nssp-60 (UPF0506 domain-containing protein)
- nssp-78 (Accessory protein 7b;Zf-C5HC2 domain-containing protein)
- oig-5 (Ig-like domain-containing protein)
- pfk-1.1 (ATP-dependent 6-phosphofructokinase 1)
- rab-3 (Ras-related protein Rab-3)
- rhgf-1 (Guanine nucleotide exchange factor)
- ric-4 (Synaptosomal-associated protein)
- sax-7 (Fibronectin type-III domain-containing protein;Neuroglian)
- snn-1 (ATP-grasp domain-containing protein)
- sod-4 (Extracellular superoxide dismutase;Superoxide dismutase)
- sphr-1 (G-protein coupled receptors family 1 profile domain-containing protein)
- T01C1.4 (Ovule protein)
- T10B5.4 (N-acetyltransferase domain-containing protein;aralkylamine N-acetyltransferase)
- T28D9.1 (uncharacterized protein)
- tba-1 (Tubulin alpha chain)
- tpan-1 (Antitoxin)
- tsp-7 (Tetraspanin)
- twk-29 (Potassium channel domain-containing protein)
- twk-48 (Potassium channel domain-containing protein)
- twk-49 (Potassium channel domain-containing protein)
- twk-7 (TWiK family of potassium channels protein 7)
- unc-1 (Band 7 domain-containing protein;Protein unc-1)
- unc-104 (Kinesin-like protein unc-104)
- unc-115 (Actin-binding lim zn-finger protein limatin involved in axon guidance)
- unc-13 (Phorbol ester/diacylglycerol-binding protein unc-13;Protein kinase C)
- unc-18 (Acetylcholine regulator unc-18)
- unc-69 (Short coiled-coil protein;Short coiled-coil protein homolog)
- unc-76 (MitMem_reg domain-containing protein;UNC-76)
- unc-77 (Sodium leak channel NALCN)
- unc-80 (Protein unc-80)
- unc-9 (Innexin;Innexin unc-9)
- W05H12.1 (Activin_recp domain-containing protein)
- Y119C1B.3 (Transmembrane protein 26)
- Y53F4B.12 (Amino acid permease/ SLC12A domain-containing protein)
- Y53F4B.51 (uncharacterized protein)
- Y54E2A.10 (uncharacterized protein)
- Y55B1BR.6 (Ovule protein)
- zag-1 (Zinc finger E-box-binding homeobox protein zag-1)
- ZC155.2 (Histone H2A/H2B/H3 domain-containing protein)
- ZK1067.4 (Transmembrane protein 151 homolog)
- ZK757.2 (uncharacterized protein)
- ZK792.7 (Calcineurin-like phosphoesterase domain-containing protein;Inner membrane protein)

Genes expressed here: enriched, WBPaper00061340; WBPaper00066550 (42):
- T14B4.8 (ANAPC4_WD40 domain-containing protein;DPPIV_N domain-containing protein)
- feh-1 (Amyloid beta A4 precursor protein-binding family B member 2-like;Protein Fe65 homolog)
- dmsr-5 (G-protein coupled receptors family 1 profile domain-containing protein)
- unc-2 (Voltage-dependent calcium channel type A subunit alpha-1)
- nlp-15 (Neuropeptide-Like Protein)
- snt-4 (C2 domain-containing protein)
- far-1 (Fatty-acid and retinol-binding protein 1)
- aex-3 (MAP kinase-activating death domain protein)
- kpc-1 (Furin-like protease kpc-1)
- vab-23 (C4H2-type domain-containing protein)
- T23F2.3 (UPF0057 membrane protein T23F2.3)
- Y97E10C.1 (uncharacterized protein)
- B0563.18 (Transposase)
- ncs-3 (EF-hand domain-containing protein)
- twk-39 (Potassium channel domain-containing protein)
- pghm-1 (putative peptidylglycine alpha-hydroxylating monooxygenase 1)
- pgal-1 (putative peptidyl-alpha-hydroxyglycine alpha-amidating lyase pgal-1)
- nrsn-1 (uncharacterized protein)
- F36H9.7 (UPAR/Ly6 domain-containing protein)
- F26F12.3 (IBR domain-containing protein)
- tol-1 (TIR domain-containing protein)
- dmsr-4 (G-protein coupled receptors family 1 profile domain-containing protein)
- C26D10.6 (G protein)
- ida-1 (Receptor-type tyrosine-protein phosphatase-like ida-1)
- AH9.6 (uncharacterized protein)
- cutl-19 (Cuticlin-like protein 19)
- H43I07.4 (uncharacterized protein)
- C11H1.7 (DUF3456 domain-containing protein)
- sng-1 (Synaptogyrin homolog 1)
- C44H4.6 (Protein kinase domain-containing protein)
- nssp-70 (Protein sleepless)
- glb-22 (GLOBIN domain-containing protein;Globin domain-containing protein)
- calm-1 (EF-hand domain-containing protein)
- H35B03.1 (START domain-containing protein)
- hot-1 (Homolog of Odr-2 (Two))
- gar-3 (Muscarinic acetylcholine receptor gar-3)
- cdh-1 (Cadherin domain-containing protein)
- ccb-2 (SH3 domain-containing protein)
- tlp-1 (Zinc finger protein tlp-1)
- cest-26 (Carboxylic ester hydrolase)
- cha-1 (Choline O-acetyltransferase)
- rbm-25 (PWI domain-containing protein;RRM domain-containing protein)

Genes expressed here: enriched, WBPaper00061340; WBPaper00061651; WBPaper00066550 (33):
- ben-1 (Tubulin beta chain)
- nlp-21 (Neuropeptide-Like Protein)
- twk-43 (Potassium channel domain-containing protein)
- C13A2.12 (Trichohyalin)
- ztf-26 (C2H2-type domain-containing protein)
- sto-6 (Band 7 domain-containing protein)
- twk-30 (Fibronectin type-III domain-containing protein)
- msa-1 (uncharacterized protein)
- snt-1 (C2 domain-containing protein;Synaptotagmin-1)
- nrx-1 (Neurexin-3-beta)
- madd-4 (Protein madd-4)
- F45E1.1 (KfrA_N domain-containing protein)
- ttbk-7 (Protein kinase domain-containing protein)
- F08D12.12 (RING-type domain-containing protein)
- F08F3.1 (uncharacterized protein)
- C06E7.2 (uncharacterized protein)
- ZC581.3 (CPG4 domain-containing protein)
- zyx-1 (Zyxin)
- jnk-1 (Stress-activated protein kinase jnk-1)
- F43C9.2 (Calmodulin;EF-hand domain-containing protein)
- F02A9.1 (uncharacterized protein)
- T19C4.5 (GLOBIN domain-containing protein)
- tag-180 (VWFA domain-containing protein)
- K09E4.4 (Alpha-N-acetylglucosaminidase)
- gbb-2 (Gamma-aminobutyric acid type B receptor subunit 2)
- mfsd-6 (Major facilitator superfamily associated domain-containing protein)
- F47D12.3 (BTB/POZ domain-containing protein)
- unc-41 (Putative stoned B-like protein)
- mig-1 (Frizzled-4)
- nanp-1 (Phosphoglycolate phosphatase)
- nlp-9 (Neuropeptide-Like Protein)
- W02C12.2 (CX3C2 protein;Proteolipid protein 2)
- lron-14 (eLRR (extracellular Leucine-Rich Repeat) ONly)

Genes expressed here: enriched, WBPaper00061651 (117):
linc-7, R107.5, ncs-2, his-71, txt-13, mtq-2, hil-3, rig-6, lntl-1, F40A3.4, flp-9, marc-5, dmsr-7, lin-15B, rilp-1, T24F1.4, chdp-1, myrf-1, tag-89, anc-1, rgef-1, MTCE.7, pck-1, F19C6.2, R05C11.4,
C53C7.5, arrd-22, lin-15A, spk-1, ND4, rpl-37.2, twk-35, mdt-26, tos-1, kin-2, pcca-1, F07H5.5, tbb-2, rig-3, unc-82, vdac-1, hil-2, hmg-1.1, ND6, drap-1, aqp-7, nsf-1, oaz-1, ldh-1, spc-1,
cmd-1, gpd-2, tpi-1, his-24, pccb-1, clp-1, ubh-1, fat-1, mtch-1, C30E1.9, H06I04.6, hex-1, rplp-0, blos-2, ppk-2, cnb-1, pgk-1, unc-44, twf-2, cap-2, ssu-2, cah-3, lep-5, F38B6.2, K09F6.15,
zip-2, par-1, C45G9.8, W05B5.1, VM106R.1, glb-18, R01H2.7, gsa-1, acly-1, lgc-57, zig-8, gdi-1, mec-12, F54G2.1, din-1, ipgm-1, soap-1, H11E01.3, T04C9.1, dhs-17, cpd-2, unc-70, Y39E4B.6, Y43F8B.2, odr-2,
unc-64, his-72, aldo-1, mdh-1, vab-8, lin-42, ftt-2, enol-1, rho-1, cal-2, F38B6.17, zig-1, soem-1, tmc-1, npr-37, F55C12.4, mvk-1

Genes expressed here: enriched, WBPaper00061651; WBPaper00066550 (22):
M03F8.6, dmsr-2, Y46H3C.7, gpb-1, hot-6, snb-1, DH11.5, sup-1, mca-3, tba-2, F35A5.8, ZK622.5, lron-3, unc-54, hsp-70, gar-2, T28D6.5, C02B10.3, nlp-71, eat-6, F52A8.3, syg-2

Genes expressed here: enriched, WBPaper00066550 (99):
nca-2, F13E9.11, F08G5.19, lgc-49, pll-1, sym-3, aqp-2, acr-17, vab-9, pha-1, pak-1, zig-10, egl-10, prk-1, C47E8.3, tsp-9, slo-2, R04E5.8, glb-7, aakg-2, hsp-90, lin-2, pqn-52, K09F5.6, F11D5.1,
ercc-1, F32B5.2, poml-2, F32B5.6, ZK1320.13, Y46D2A.1, F35H12.1, C09G5.13, ztf-14, F58H1.5, ncam-1, hmg-1.2, cal-5, kvs-2, F49E2.5, clh-2, ZK622.4, clec-184, ndnf-1, T05H10.8, mec-1, twk-18, lelo-2, B0361.4, drn-1,
dpy-22, hsp-25, F36G3.2, ubc-1, twk-40, cal-8, K02A2.5, let-756, istr-1, peli-1, R07G3.8, linc-76, fbxc-41, E01G4.3, T23G4.2, dop-3, C15H9.9, unc-68, ccep-135, gnrr-4, kvs-1, ZK381.44, C18A11.1, wnk-1, lec-2,
rfc-1, frpr-19, C01G5.25, C35B1.2, egl-3, F14B6.2, C14A11.5, somi-1, gem-4, T20B3.14, F43G6.4, F58E6.11, Y53F4B.45, W02B8.1, T03G6.3, trhr-1, zmp-4, gcy-12, bug-1, T13H5.1, pugs-6, kcc-2, C09G1.4, rfip-1

Identifier: WBbt:0004843
Parent terms: is a DB neuron; is a ventral cord neuron
